Sp1 (Sp1 transcription factor) (part 1 of 4)
Rattus norvegicus, UniBind robust binding sites

Method: ChIP-seq peaks with a well-placed motif match, within 1000 bases of a transcription start site

Genes with a site, most supported first (9864):
Lrp11, Pcmt1, Nup43, Lats1, Katna1, Ginm1, ENSRNOG00000055508, Ppil4, Tab2, Stxbp5, Shprh, Epm2a, Utrn, Sf3b5, Ltv1, Fuca2, Pex3, Adat2, Adgrg6, Vta1, Cited2, Abracl, LOC120100161, Nhsl1, Hebp2,
Perp, Tnfaip3, Ifngr1, Pex7, Map3k5, Map7, Bclaf1, Hbs1l, Ptprk, Arhgap18, ENSRNOG00000047821, Arg1, Med23, Enpp1, Stx7, Vnn1, Vnn3, Slc18b1, Rps12, Snord101, ENSRNOG00000060376, Tbpl1, Slc2a12, Sgk1, ENSRNOG00000056881,
Rnf217, Tpd52l1, Hddc2, Hey2, Ncoa7, Hint3, Trmt11, Cenpw, Echdc1, Mtcl3, ENSRNOG00000012775, Sdha, Pdcd6, Exoc3, Slc9a3, Cep72, Tppp, Brd9, Trip13, Slc12a7, Tert, Clptm1l, Lpcat1, Irx2, Irx1,
Ice1, Med10, Ube2ql1, Nsun2, Srd5a1, Tent4a, Cfap90, Mtrr, Fastkd3, ENSRNOG00000051377, Mthfd1l, Dcph1, Fbxo5, Mtrf1l, Cnksr3, Scaf8, Tfb1m, Tmem242, Zdhhc14, Synj2, Serac1, Gtf2h5, Tmem181, Dynlt1, Rsph3,
Sod2, Wtap, Acat2, Acat2l1, Tcp1, Mrpl18, Igf2r, Slc22a1, Plg, Map3k4, Agpat4, ENSRNOG00000055141, Qki, Sft2d1, Mpc1, Cep43, Rnaset2, Rps6ka2, ENSRNOG00000051938, ENSRNOG00000060438, Dact2, ENSRNOG00000015597, Phf10, Ermard, Dynlt2,
Dll1, Fam120b, Psmb1, Pdcd2, Prdm9, ENSRNOG00000048190, ENSRNOG00000011234, Ppp2r1a, Zfp677, LOC134482874, LOC148007193, Leng1, Cnot3, Tfpt, Prpf31, Ndufa3, ENSRNOG00000054831, ENSRNOG00000056327, Ube2m, Chmp2a, Trim28, Zbtb45, Slc27a5, Zfp324, Zfp446,
Rps5, Zfp110, Zfp772, Zfp954, Zfp667, Zfp444, Zfp787, Epn1, U2af2, Zfp865, Fiz1, ENSRNOG00000042414, Isoc2a, Isoc2b, Ube2s, Rpl28, ENSRNOG00000017306, Il11, Kmt5c, Brsk1, Hspbp1, Ppp6r1, Dnaaf3, Ppp1r12c, Rdh13,
ENSRNOG00000018621, Leng8, Lig1, Nop53, Napa, ENSRNOG00000001493, Slc8a2, Dhx34, ENSRNOG00000060587, C5ar2, ENSRNOG00000049661, Sae1, Zc3h4, Tmem160, Arhgap35, Ap2s1, Slc1a5, Strn4, Prkd2, Dact3, Gng8, Calm3, Ppp5c, Hif3a, Ccdc61,
Nova2, Mypop, Irf2bp1, Foxa3, Sympk, Dmwd, ENSRNOG00000047435, Six5, Fbxo46, Qpctl, Snrpd2, Eml2, Mir330, Opa3, Vasp, Rtn2, Ercc1, Polr1g, Ercc2, Klc3, ENSRNOG00000029745, Mark4, ENSRNOG00000060041, Trappc6a, Ppp1r37,
Gemin7, Zfp296, Clasrp, Relb, Clptm1, Apoc2, Apoc4, Apoe, Tomm40, Nectin2, Bcam, Cblc, Pvr, Ceacam20, Zfp180, ENSRNOG00000056832, Zfp61, Smg9, Plaur, Zfp428, ENSRNOG00000046500, Pinlyp, Xrcc1, Ethe1, Phldb3,
Rabac1, Zfp574, Pou2f2, Dedd2, Zfp526, Erf, Cic, Pafah1b3, Megf8, Ceacam1, Dmac2, ENSRNOG00000020606, Bckdha, Exosc5, B9d2, Tgfb1, Ccdc97, Hnrnpul1, ENSRNOG00000020775, Cyp2b3, Cyp2t1, Egln2, Rab4b, Snrpa, Actmap,
Itpkc, Coq8b, Numbl, Ltbp4, Shkbp1, Blvrb, Sertad3, Pld3, C1h19orf47, Map3k10, Psmc4, Fbl, Dyrk1b, Pak4, Gmfg, ENSRNOG00000019831, Med29, Paf1, Plekhg2, Rps16, LOC120100461, Supt5h, Timm50, Eid2b, ENSRNOG00000019310,
Fbxo27, Fbxo17, Mrps12, Sars2, Nfkbib, Sirt2, Ech1, Actn4, Spint2, Dpf1, Sipa1l3, Zfp84, Eif3k, Map4k1, Fam98c, Ggn, Spred3, Psmd8, Zfp382, ENSRNOG00000056353, Aplp1, Prodh2, Proser3, ENSRNOG00000060188, Lin37,
Psenen, U2af1l4, Mir3569, Kmt2b, Cox6b1, Rbm42, Haus5, Tmem147, Hamp, Usf2, Lsr, Fxyd1, Hpn, Scn1b, ENSRNOG00000061315, Pdcd2l, Gpi, Garre1, Lsm14a, ENSRNOG00000022919, Pepd, Cebpg, Cebpa, Slc7a10, Lrp3,
Gpatch1, Rhpn2, Cep89, Faap24, Rgs9bp, Ankrd27, Dpy19l3, Zfp507, Tshz3, Uri1, Ccne1, ENSRNOG00000052041, Pop4, Siglecl1, Etfb, Ctu1, C1h19orf81, Josd2, Emc10, Garin5a, Pold1, Nr1h2, Myh14, Vrk3, Nup62,
Tbc1d17, Akt1s1, Pnkp, Ptov1, Med25, Fuz, Ap2a1, Cpt1c, Prmt1, Irf3, Rras, Prrg2, Nosip, Rcn3, Fcgrt, Mir150, Rps11, ENSRNOG00000062298, Flt3lg, ENSRNOG00000056212, Aldh16a1, Slc17a7, Tead2, Trpm4, Ppfia3,
Lin7b, Snrnp70, Ntf4, Ruvbl2, Gys1, ENSRNOG00000036301, Ftl1, ENSRNOG00000057558, Bax, Dhdh, Nucb1, Ppp1r15a, Bcat2, Fgf21, ENSRNOG00000024678, Rasip1, Ca11, Dbp, Sphk2, Sult2b1, Cyth2, Grwd1, Grin2d, Kdelr1, Syngr4,
Tmem143, Emp3, Odad1, Abcc6, Nomo1, Kcnj11, Ush1c, Tph1, ENSRNOG00000011895, Gtf2h1, Hps5, Ldha, Tsg101, Uevld, ENSRNOG00000050806, Tmem86a, Mrgprb2, Zdhhc13, ENSRNOG00000053281, Nav2, Htatip2, Prmt3, Fancf, Gas2, Svip,
Gabrb3, Tubgcp5, ENSRNOG00000056932, Cyfip1, Nipa2, Herc2, Ube3a, Mkrn3, Peg12, Mtmr10, Fan1, Mphosph10, Mcee, Tjp1, Tars3, Tm2d3, ENSRNOG00000061645, Snrpa1, Selenos, Chsy1, Aldh1a3, Asb7, Adamts17, Lysmd4, Mef2a,
Lrrc28, Arrdc4, ENSRNOG00000059662, ENSRNOG00000053709, Mctp2, Rgma, Chd2, ENSRNOG00000051039, Akap13, Klhl25, Mrps11, Mrpl46, Det1, Aen, Mfge8, Abhd2, Ticrr, Pex11a, Mesp2, Arpin, Zfp710, Idh2, ENSRNOG00000056324, Sema4b, Cib1,
Ttll13, Ngrn, Vps33b, Prc1, Unc45a, Hddc3, Man2a2, Furin, Blm, Crtc3, ENSRNOG00000061889, Iqgap1, Zscan2, Wdr73, Nmb, Sec11a, Pde8a, Rps17, Cpeb1, Whamm, Homer2, Ramac, C1h15orf40, Btbd1, Hdgfl3,
Sh3gl3, Saxo2, Efl1, Stard5, Tlnrd1, Mesd, Abhd17c, Fah, Zfand6, ENSRNOG00000037327, Cyp2c6v1l1, ENSRNOG00000050401, Nox4, ENSRNOG00000053971, ENSRNOG00000054332, ENSRNOG00000058465, Ctsc, Rab38, Tmem135, ENSRNOG00000016848, Prss23, Me3, Hikeshi, Eed, Picalm,
ENSRNOG00000062120, Tmem126b, Tmem126a, Crebzf, Ccdc90b, Ankrd42, Pcf11, Rab30, Prcp, Ddias, Nars2, Gab2, Alg8, Ndufc2, Thrsp, Ints4, Rsf1, Clns1a, Aqp11, Pak1, Capn5, Acer3, Tsku, Lrrc32, Thap12,
Wnt11, Uvrag, Dgat2, Mogat2, Map6, Serpinh1, Klhl35, Rps3, Snord15a, Arrb1, Tpbgl, Slco2b1, Neu3, Spcs2, Xrra1, Rnf169, Lipt2, Pgm2l1, Ppme1, C2cd3, Ucp2, ENSRNOG00000025385, Mrpl48, Rab6a, Plekhb1,
Fam168a, Relt, Arhgef17, Atg16l2, Stard10, Pde2a, Clpb, Inppl1, Lamtor1, Il18bp, Nup98, Pgap2, Rhog, Stim1, Rrm1, Trim21, Trim68, Trim34, Trim5, Fhip1b, Cavin3, Smpd1, Hpx, Trim3, Arfip2,
Timm10b, Dnhd1, Rrp8, Ilk, Taf10, Mrpl17, Syt9, Ppfibp2, ENSRNOG00000014214, Dennd2b, Akip1, Ascl3, Nrip3, Dennd5a, Tmem41b, Ipo7, Zfp143, Wee1, Swap70, Sbf2, Adm, ENSRNOG00000017900, Ctr9, Eif4g2, Galnt18,
Usp47, Mical2, Parva, Tead1, ENSRNOG00000014847, Bmal1, Btbd10, Far1, Rras2, Copb1, Psma1, Cyp2r1, Nucb2, LOC100911093, Pik3c2a, Snord14a, Plekha7, ENSRNOG00000051825, C1h11orf58, Rps15a, Arl6ip1, Smg1, Syt17, ENSRNOG00000036762, Coq7,
Gde1, Vps35l, Gprc5b, Pdilt, Acsm5, Acsm3, Rexo5, Eri2, Dcun1d3, Lyrm1, Ldaf1, Crym, ENSRNOG00000061844, Uqcrc2, Eef2k, Polr3e, Cdr2, Mfsd13b, AC103221.1, Mettl9, Usp31, Cog7, Gga2, Ubfd1, Ears2,
Ndufab1, Dctn5, Palb2, Plk1, Rbbp6, Tnrc6a, Arhgap17, Lcmt1, Aqp8, Nupr1, Kdm8, Nsmce1, Il4r, Gtf3c1, Katnip, Xpo6, ENSRNOG00000057696, Nfatc2ip, Rabep2, Sh2b1, Tufm, Atxn2l, Eif3c, LOC120100182, Cln3,
Sgf29, Sult1a1, Slx1b, Bola2, Coro1a, Mapk3, Ypel3, Ppp4c, Aldoa, ENSRNOG00000054961, ENSRNOG00000036713, Doc2a, Ino80e, Hirip3, Taok2, Kctd13, Sez6l2, Asphd1, Cdipt, Cdiptos, ENSRNOG00000020217, Maz, Kif22, Qprt, Cd2bp2,
Tbc1d10b, Zfp771, Dctpp1, Sephs2, Znf768, Zfp764l1, Zfp764, Zfp688, Zfp629, Prr14, Phkg2, Rnf40, Cfap119, Bcl7c, Mir762, Ctf1, Fbxl19, Orai3, Setd1a, Hsd3b7, Stx4, Zfp668, Vkorc1, Kat8, ENSRNOG00000019585,
Fus, Pycard, ENSRNOG00000019884, Armc5, Rusf1, Rgs10, Tial1, Bag3, Inpp5f, Mcmbp, Sec23ip, Fgfr2, Ate1, Nsmce4a, Plekha1, Htra1, C1h10orf88, Pstk, Acadsb, Ikzf5, Wdr11, Bub3, Chst15, Oat, Lhpp,
Fam53b, Eef1akmt2, Abraxas2, Edrf1, Uros, Bccip, Dhx32, Fank1, Dock1, Mki67, ENSRNOG00000053950, Mgmt, Ebf3, C1h10orf143, Glrx3, Ppp2r2d, Bnip3, Dpysl4, Stk32c, Lrrc27, Pwwp2b, Inpp5a, LOC103691261, Zfp511, Mtg1,
Cyp2e1, Urah, AC109844.1, Ric8a, Sirt3, Psmd13, Ifitm2, Ifitm1, Sigirr, Ptdss2, Rnh1, Hras, Lrrc56, Lmntd2, Rassf7, Mir3574, Phrf1, Irf7, Deaf1, ENSRNOG00000018061, Eps8l2, Taldo1, Tollip, Ctsd, Mrpl23,
Cd81, Tssc4, Kcnq1, Cdkn1c, Slc22a18, Phlda2, Nap1l4, Cars1, Nadsyn1, Dhcr7, Ppfia1, Fadd, Lto1, Ccnd1, Tpcn2, Ighmbp2, Mrpl21, Cpt1a, Tesmin, Ppp6r3, Lrp5, C1h11orf24, Kmt5b, Chka, Tcirg1,
Ndufs8, Unc93b1, Aldh3b1, Acy3, Nudt8, Ndufv1, Gstp1, Gstp3, Cdk2ap2, Aip, Tmem134, Coro1b, Rps6kb2, Ppp1ca, Rad9a, Pold4, Ssh3, Ankrd13d, Grk2, Kdm2a, Rhod, Pc, ENSRNOG00000057099, Lrfn4, Rce1,
Rbm4b, Rbm4, Rbm14, Ccdc87, Ccs, Ctsf, Actn3, Zdhhc24, Peli3, Mrpl11, Npas4, Tmem151a, Yif1a, Rab1b-ps1, Klc2, Pacs1, Sf3b2, Banf1, Eif1ad, Sart1, Drap1, Bles03, Ccdc85b, ENSRNOG00000046560, Fibp,
Efemp2, Mus81, Ovol1, Ap5b1, Rnaseh2c, Kat5, Rela, Sipa1, Pcnx3, Fam89b, Scyl1, Frmd8, Slc25a45, Tigd3, Dpf2, Cdc42ep2, Pola2, Capn1, Syvn1, Mrpl49, Fau, Znhit2, Vps51, Cdca5, Zfpl1,
Sac3d1, Snx15, Arl2, Ppp2r5b, Atg2a, Ehd1, Cdc42bpg, Men1, Map4k2, Sf1, Rasgrp2, Nrxn2, Rps6ka4, Prdx5, ENSRNOG00000021132, Esrra, ENSRNOG00000051621, Gpr137, Bad, Plcb3, Ppp1r14b, Fkbp2, Vegfb, Dnajc4, Nudt22,
Trpt1, Fermt3, Stip1, Macrod1, Otub1, ENSRNOG00000021177, Naa40, Mark2, Spindoc, Rtn3, Atl3, Plaat3, Plaat5, Slc22a28, Slc22a6, Slc3a2, ENSRNOG00000059148, Snord26, Wdr74, Stx5, ENSRNOG00000048966, Nxf1, Tmem223, Tmem179b, Taf6l,
Polr2g, Zbtb3, Hnrnpul2, Bscl2, Lrrn4cl, Uqcc3, C1h11orf98, Snora57, Ints5, Ganab, ENSRNOG00000019804, Rom1, B3gat3, Mta2, Tut1, Eef1g, Asrgl1, Incenp, Fth1, Rab3il1, Fads3, Fads2, Fen1, Myrf, Syt7,
Lrrc10b, Sdhaf2, Cpsf7, Tmem216, ENSRNOG00000020693, Tkfc, Ddb1, Vwce, Vps37c, Tmem132a, Tmem109, Prpf19, Ccdc86, Mrpl16, Stx3, Patl1, Osbp, Fam111a, Zfp91, Tle4, Psat1, Cep78, Gnaq, Rorb, C1h9orf40,
Carnmt1, Ostf1, Nmrk1, Gna14, Vps13a, Pcsk5, Rfk, ENSRNOG00000058389, Aldh1a1, Zfand5, Gda, Abhd17b, C1h9orf85, Cemip2, Klf9, Smc5, Ptar1, Rnu6-65, Apba1, Tjp2, Fxn, Pabir1, Pip5k1b, Tmem252, Zng1a,
Dock8, Smarca2, Rfx3, Slc1a1, Plpp6, Cdc37l1, Ak3, Rcl1, Jak2, Insl6, Plgrkt, Cd274, Ric1, Ermp1, Brd10, Ranbp6, Il33, Uhrf2, ENSRNOG00000056566, ENSRNOG00000050289, ENSRNOG00000052057, Minpp1, Papss2, Atad1, Pten,
Rnls, Fas, Lipa, Ifit3, Pank1, Rpp30, Pcgf5, Hectd2, Ppp1r3c, ENSRNOG00000061638, Fgfbp3, Btaf1, Marchf5, Ide, Kif11, Hhex, Exoc6, Cyp26a1, Myof, Cep55, Rbp4, Fra10ac1, Slc35g1, Plce1, Noc3l,
Tbc1d12, Cyp2c22, Pdlim1, Zfp518a, ENSRNOG00000051826, Tll2, Tm9sf3, Pik3ap1, Lcor, Arhgap19, ENSRNOG00000055976, Frat2, Pgam1, Zdhhc16, Exosc1, Ubtd1, Mms19, Hoga1, Morn4, Pi4k2a, Avpi1, Marveld1, Zfyve27, R3hcc1l, Loxl4,
Pyroxd2, Hps1, Got1, Slc25a28, Entpd7, Cox15, Cutc, Abcc2, Dnmbp, Cyp2c23, Erlin1, Chuk, Cwf19l1, Bloc1s2, Scd2, Ndufb8, Hif1an, ENSRNOG00000055411, Slf2, Mrpl43, Twnk, Lzts2, Sfxn3, Kazald1, ENSRNOG00000056655,
Poll, Dpcd, Fbxw4, ENSRNOG00000060966, Npm3, Armh3, Hps6, Ldb1, Pprc1, Nolc1, Pitx3, Gbf1, Nfkb2, Cuedc2, Slc68a1, Actr1a, Wbp1l, Borcs7, As3mt, Cnnm2, Pcgf6, Taf5, Pdcd11, Sh3pxd2a, Stn1,
Slk, Sfr1, Cfap43, ENSRNOG00000012801, Gsto1, Xpnpep1, Mxi1, Smndc1, ENSRNOG00000052176, Dusp5, Smc3, Pdcd4, Gpam, ENSRNOG00000013993, Zdhhc6, Vti1a, LOC120100434, Habp2, Casp7, Nhlrc2, Dclre1a, Adrb1, Vwa2, Fhip2a, Trub1,
Atrnl1, Hspa12a, Eno4, Shtn1, Pdzd8, Rab11fip2, Fam204a, Nanos1, Eif3a, Dennd10, Sfxn4, Prdx3, Grk5, Ces2i, Cep20, ENSRNOG00000050873, Parn, ENSRNOG00000003151, ENSRNOG00000045696, ENSRNOG00000048121, ENSRNOG00000051382, Pdxdc1, Mpv17l, Snx29, Txndc11,
Snn, Litaf, ENSRNOG00000021902, Socs1, Clec16a, ENSRNOG00000002574, Hapstr1, Usp7, Carhsp1, Pmm2, Tmem186, Abat, Mettl22, Eef2kmt, Alg1, Nagpa, Sec14l5, Ppl, Ubn1, Glyr1, Rogdi, ENSRNOG00000042344, Anks3, Dnaaf8, Nudt16l1,
Mgrn1, Cdip1, Hmox2, Dnaja3, Coro7, Vasn, Pam16, Glis2, Crebbp, Trap1, Slx4, Ift38, C10h16orf90, Naa60, Zfp597, Zfp174, Zfp263, Zfp213, Bicdl2, Thoc6, Hcfc1r1, Pkmyt1, ENSRNOG00000003721, 9530082P21Rikl, Flywch1,
Srrm2, Elob, Kctd5, Pdpk1, Amdhd2, Atp6v0c, Tedc2, LOC120099421, Ccnf, Abca3, ENSRNOG00000053437, Rnps1, Eci1, Dnase1l2, E4f1, Pgp, Mlst8, Caskin1, Traf7, Snord60, Rab26, Pkd1, Tsc2, Nthl1, Nherf2,
Tbl3, Rps2, Snora78, LOC148002784, Ndufb10, Msrb1, Hs3st6, Meiob, Fahd1, Hagh, Nubp2, Mrps34, Nme3, Mapk8ip3, Jpt2, Ift140, Telo2, Clcn7, Uqcc4, Unkl, Tsr3, Gnptg, Cacna1h, Sox8, Lmf1,
ENSRNOG00000045537, Chtf18, Rpusd1, Ciao3, Haghl, Ccdc78, Antkmt, Metrn, Wdr24, Jmjd8, Stub1, Rhot2, Wdr90, Mcrip2, Mettl26, Rab40c, Pigq, Capn15, ENSRNOG00000050424, Pgap6, Mrpl28, Luc7l1, Nprl3, Mpg, Rhbdf1,
Snrnp25, Cpeb4, Bod1, Bnip1, Crebrf, Atp6v0e1, ENSRNOG00000003977, Neurl1b, Sh3pxd2b, Ubtd2, Stk10, Fbxw11, Npm1, Tlx3, Ranbp17, Spdl1, Pank3, Rars1, Wwc1, Mat2b, Ccng1, Pttg1, Slu7, Pwwp2a, Ttc1,
Ublcp1, Lsm11, Thg1l, Adam19, Cyfip2, Med7, Timd2, Rack1, LOC120095394, Trim41, Trim7, Irgm, ENSRNOG00000031208, Flt4, Gfpt2, Mapk9, Tbc1d9b, Mrnip, Sqstm1, Mgat4b, Maml1, Canx, Hnrnph1, Rufy1, Zfp354c,
Zfp879, Zfp354a, ENSRNOG00000046457, ENSRNOG00000057687, Msantd5, Col23a1, Sec24a, Sar1b, Jade2, Xtbd1, Skp1, Tcf7, Vdac1, C10h5orf15, Hspa4, Aff4, Leap2, ENSRNOG00000048174, Shroom1, Sowaha, Kif3a, Rad50, ENSRNOG00000052501, Irf1, Slc22a5,
Slc22a4, P4ha2, Rapgef6, Cdc42se2, Lyrm7, ENSRNOG00000000622, Gpx3, Tnip1, Anxa6, Gm2a, Slc36a1, Atox1, G3bp1, Mfap3, Galnt10, Sap30l, Larp1, Faxdc2, Cnot8, Gemin5, Zfp692, Zfp672, Zfpl, LOC134480797, Zfp39,
Rnf187, Trim17, Trim11, ENSRNOG00000022725, Guk1, Mrpl55, C10h1orf35, Arf1, Wnt9a, Jmjd4, Snap47, Zfp496, Mprip, Pld6, Flcn, Cops3, Nt5m, Med9, Srebf1, Tom1l2, Drc3, Atpaf2, Gid4, Drg2, Alkbh5,
Llgl1, ENSRNOG00000050584, Top3a, Smcr8, Dhrs7b, Usp22, Aldh3a2, LOC120095413, Epn2, Sack1g, Prpsap2, Ulk2, Akap10, Adora2b, Zswim7, Ttc19, Pigl, Ncor1, Cenpv, Trpv2, LOC120095429, Snord49b, Snord49a, Tvp23b, Pmp22,
Hs3st3b1, Cox10, Elac2, Dnah9, Tmem220, Adprm, Sco1, Usp43, Stx8, Cfap52, Pik3r5, Myh10, Ndel1, Rpl26, Arhgef15, Slc25a35, Rangrf, Pfas, LOC120095420, Aurkb, Borcs6, ENSRNOG00000037672, Snord118, Vamp2, Cntrob,
Trappc1, Rnf227, Naa38, ENSRNOG00000045742, Dnah2, Tp53, Atp1b2, Sat2, Fxr2, Mpdu1, Eif4a1, Senp3, Tnfsf13, Tnfsf12, Polr2a, Chrnb1, ENSRNOG00000061913, Nlgn2, Tmem256, Plscr3, Tmem95, Kctd11, Ppp1r2l1, Neurl4, Gps2,
Eif5a, ENSRNOG00000058245, Ybx2, Slc2a4, Ctdnep1, Elp5, ENSRNOG00000057661, Gabarap, Dvl2, Asgr1, Asgr2, Slc16a13, ENSRNOG00000018881, Alox12, Pelp1, Arrb2, Med11, Psmb6, Pld2, Mink1, Slc25a11, Rnf167, Pfn1, Spag7, Camta2,
Kif1c, Zfp3, Rabep1, Nup88, Rpain, C1qbp, Dhx33, Derl2, ENSRNOG00000014072, Med31, ENSRNOG00000014865, Slc13a5, Xaf1, Smtnl2, Mybbp1a, Spns2, Ube2g1, Ankfy1, Zzef1, Cyb5d2, Camkk1, Ncbp3, Haspin, Emc6, Tax1bp3,
Shpk, Ctns, ENSRNOG00000057228, Cluh, Pafah1b1, Mettl16, Sgsm2, Mir212, Mir132, Dph1, Rtn4rl1, Rpa1, Smyd4, Serpinf1, Serpinf2, Wdr81, Tlcd2, Tp53i13, Ankrd13b, Coro6, AABR07030019.1, Ssh2, ENSRNOG00000022502, ENSRNOG00000035537, Blmh,
Cpd, Gosr1, Prpf8, Rilp, Slc43a2, Pitpna, Inpp5k, Myo1c, Crk, Ywhae, Rflnb, Tlcd3a, ENSRNOG00000007771, Gemin4, Mrm3, Nxn, Timm22, Abr, Lgals9, Phf12, Sez6, Myo18a, Nufip2, Flot2, Traf4,
Nek8, Rpl23a, Snord42b, Rab34, Proca1, Bltp2, Spag5, Aldoc, Pigs, Unc119, Slc13a2, Slc46a1, Vtn, Sarm1, Poldip2, Vma12, Ift20, Tnfaip1, ENSRNOG00000022657, Tmem97, Ccnq, Lyrm9, Ksr1, Wsb1, ENSRNOG00000055755,
Nf1, LOC120095373, ENSRNOG00000035658, ENSRNOG00000054016, Utp6, Suz12, Atad5, Adap2, Rhot1, Rhbdl3, C10h17orf75, Zfp207, Mir632, Psmd11, ENSRNOG00000021685, Myo1d, Tmem98, Cct6b, Zfp830, Lig3, ENSRNOG00000051364, Rffl, ENSRNOG00000021780, Nle1, Slfn5,
Slfn9, Rpl30-ps1, Ccl3, Heatr6, Hnf1b, AABR07030147.1, Ddx52, Synrg, Dusp14, Tada2a, C10h17orf78, Aatf, Mrm1, Dhrs11, Ggnbp2, Myo19, ENSRNOG00000027818, Appbp2, Ppm1d, Tbx2, Ints2, Rps6kb1, Vmp1, Ptrh2, Cltc,
Dhx40, Ypel2, Gdpd1, Smg8, Prr11, Ska2, Trim37, Ppm1e, Rad51c, Tex14, ENSRNOG00000055105, ENSRNOG00000053959, ENSRNOG00000058438, LOC120095489, ENSRNOG00000057333, LOC120095496, ENSRNOG00000059657, ENSRNOG00000060466, Septin4, Hsf5, Rnf43, Supt4h1, Mks1, Vezf1, Mrps23,
Msi2, Scpep1, Taf11l1, Coil, Trim25, Dgke, Pctp, Tmem100, Mmd, ENSRNOG00000002456, Stxbp4, Cox11, Tom1l1, ENSRNOG00000052162, Utp18, Nme2, Nme1, Spag9, Luc7l3, Ankrd40, Abcc3, Cacna1g, Acsf2, Lrrc59, Mrpl27,
Xylt2, Ppp1r9b, Pdk2, Itga3, Kat7, Fam117a, Slc35b1, Spop, Nxph3, Phb1, Phospho1, Abi3, ENSRNOG00000006108, Igf2bp1, Snf8, Ube2z, Atp5mc1, Ttll6, Hoxb9, Snx11, Nfe2l1, Copz2, Mir152, ENSRNOG00000060787, Cdk5rap3,
Pnpo, Sp2, Sp6, Scrn2, Mrpl10, Lrrc46, Osbpl7, Tbkbp1, Kpnb1, Npepps, Mrpl45, Socs7, Epop, ENSRNOG00000050635, Cisd3, Psmb3, Pip4k2b, ENSRNOG00000058169, Cwc25, Rpl23, LOC134478777, Lasp1, Cacnb1, Rpl19, Fbxl20,
Med1, Stard3, Pgap3, Mien1, Grb7, Ikzf3, Zpbp2, Psmd3, Med24, Thra, Nr1d1, Msl1, Casc3, Cdc6, Rara, Igfbp4, Smarce1, Eif1, Jup, Nt5c3b, Klhl10, Klhl11, Acly, Odad4, Cnp,
Dnajc7, Nkiras2, Kat2a, Hspb9, Rab5c, Kcnh4, Ghdc, Stat5b, Stat5a, Stat3, Cavin1, Atp6v0a1, Naglu, Coasy, Mlx, Psmc3ip, Retreg3, Tubg1, Plekhh3, ENSRNOG00000020415, ENSRNOG00000051024, ENSRNOG00000051065, ENSRNOG00000051179, Wnk4, Coa3,
ENSRNOG00000051150, Becn1, ENSRNOG00000051344, G6pc1, ENSRNOG00000051171, Aarsd1, Rundc1, Ptges3l, Rpl27, Ifi35, Rnd2, Brca1, Nbr1, Tmem106a, ENSRNOG00000059976, Rdm1, ENSRNOG00000056256, ENSRNOG00000061083, ENSRNOG00000054769, ENSRNOG00000057955, Arl4d, Etv4, Dusp3, Mpp2, Nags,
Lsm12, G6pc3, Hrob, Tmub2, Slc25a39, Grn, Fam171a2, Ccdc43, Adam11, Eftud2, Dnaaf19, Kif18b, C1ql1, Dcakd, Nmt1, Acbd4, Hexim1, Hexim2, Arhgap27, Plekhm1, Rprml, Gosr2, Wnt9b, Nsf, Arf2,
Mapt, Cdc27, Itgb3, Mettl2a, Tlk2, Tanc2, Dcaf7, Taco1, Map3k3, Limd2, Strada, Ccdc47, Ddx42, Ftsj3, Psmc5, Smarcd2, Ern1, ENSRNOG00000051542, Snora50c, Snord104, Tex2, Polg2, Cep95, Ddx5, ENSRNOG00000058343,
Kpna2, C10h17orf58, Bptf, Nol11, Psmd12, Prkca, Apoh, Cep112, Rgs9, ENSRNOG00000036745, AC106648.1, Amz2, Slc16a6, Wipi1, Prkar1a, Fam20a, Abca8a, Abca5, Map2k6, Slc39a11, Cog1, Vcf1, Mtnap1, Cdc42ep4, Ttyh2,
Kif19, Gprc5c, Nherf1, Nat9, Slc38a12, Fdxr, Fads6, Hid1, Cdr2l, Mrpl58, Atp5pd, Kctd2, Armc7, Nt5c, Jpt1, ENSRNOG00000003670, Nup85, Mrps7, Gga3, ENSRNOG00000003837, Slc25a19, Grb2, Tmem94, Tsen54, Llgl2,
Recql5, Sap30bp, Itgb4, Galk1, H3f3b, Unk, Wbp2, Trim47, Trim65, Mrpl38, Fbf1, Acox1, ENSRNOG00000010029, Prpsap1, Ube2o, Rhbdf2, ENSRNOG00000054872, Mxra7, Mettl23, Jmjd6, Mfsd11, Srsf2, ENSRNOG00000057615, LOC134478778, Sec14l1,
Syngr2, Tk1, Afmid, Birc5, Tha1, Cyth1, Usp36, Cant1, Engase, Cbx2, Cbx8, Ccdc40, Gaa, Eif4a3, Rnf213, Endov, Rptor, Chmp6, ENSRNOG00000061432, Baiap2, Cep131, Tepsin, ENSRNOG00000042653, Slc38a10, Faap100,
Nploc4, Oxld1, Ccdc137, Hgs, Arl16, Mrpl12, Slc25a10, Gcgr, P4hb, Arhgdia, Anapc11, Alyref, Pcyt2, Sirt7, ENSRNOG00000060669, Mafg, Pycr1, Notum, ENSRNOG00000047041, Aspscr1, Lrrc45, ENSRNOG00000050315, Gps1, Rfng, Dus1l,
Fasn, Slc16a3, Csnk1d, Sectm1b, Hexd, Ogfod3, LOC120095457, Cybc1, Narf, Foxk2, Wdr45b, Rab40b, Fn3krp, Fn3k, Tbcd, Qtgal, Metrnl, Epha3, C11h3orf38, Cggbp1, Chmp2b, Gbe1, Rbm11, Hspa13, Nrip1,
Usp25, Cxadr, Btg3, C11h21orf91, Mrpl39, Atp5pf, App, Hemk2, Ltn1, Rwdd2b, Usp16, Cct8, Sod1, Scaf4, Mis18a, Urb1, ENSRNOG00000059931, Eva1c, Cfap298, Paxbp1, Il10rb, Ifnar1, Ifngr2, Tmem50b, Dnajc28,
Son, Donson, Itsn1, Cryzl1, Atp5po, Mrps6, Smim11, Rcan1, Mir802, Cbr3, Dop1b, Morc3, Chaf1b, Hlcs, Ttc3, Pigp, Vps26c, Ets2, Psmg1, Igsf5, Bace2, Tmprss2, Ripk4, Prdm15, C2cd2,
Zbtb21, ENSRNOG00000052394, Cldnd1, Cpox, Dcbld2, Tbc1d23, Nit2, Tomm70, Impg2, Trmt10c, Zbtb11, Rpl24, Cep97, Nxpe3, Nfkbiz, Alcam, Cblb, Cd47, Ift57, Dzip3, Cip2a, Plcxd2, Phldb2, Nectin3, Slc35a5,
Atg3, Ccdc80, Gtpbp8, Rmp64, Spice1, Sidt1, Usf3, Atp6v1a, Naa50, Zdhhc23, Ccdc191, Qtrt2, Gramd1c, Igsf11, B4galt4, Arhgap31, Tmem39a, Poglut1, Timmdc1, Adprh, Pla1a, ENSRNOG00000038951, Gsk3b, Lrrc58, Fstl1,
Ndufb4, Hgd, Gtf2e1, Rabl3, Polq, Golgb1, Eaf2, Iqcb1, Cd86, Fam162a, Mix23, Wdr5b, Dtx3l, Parp14, Slc49a4, Hspbap1, Sec22a, Adcy5, Hacd2, Mylk, Ccdc14, Umps, Itgb5, Heg1, Zfp148,
LOC147994120, Snx4, Osbpl11, Lmln, Drc9, Lrch3, Tnk2, Tfrc, Pcyt1a, Dynlt2b, Ubxn7, Rnf168, Wdr53, ENSRNOG00000061515, Nrros, Cep19, Pigx, Pak2, Dlg1, ENSRNOG00000057765, Acap2, Xxylt1, Fam43a, Lsg1, Tmem44,
ENSRNOG00000001724, Cpn2, Opa1, Mb21d2, Fgf12, Ccdc50, Il1rap, Cldn1, P3h2, Bcl6, St6gal1, Rfc4, Eif4a2, Ahsg, Dnajb11, Tbccd1, Etv5, Tra2b, Igf2bp2, Senp2, Tmem41a, Map3k13, Ehhadh, ENSRNOG00000056559, Ephb3,
Chrd, Psmd2, ENSRNOG00000038184, Alg3, Eef1akmt4, Abcf3, Dvl3, Eif2b5, Abcc5, Parl, Hira, Mrpl40, C11h22orf39, Ufd1, Cldn5, Septin5, Gnb1l, Comt, Txnrd2, Arvcf, Tango2, Dgcr8, Ranbp1, Trmt2a, Zdhhc8,
Rtn4r, Prodh1, Dgcr6, Slc25a1, Ess2, Dgcr2, Lztr1, Thap7, Smpd4, Ccdc74a, Med15, Klhl22, Scarf2, Crkl, Snap29, Pi4ka, Serpind1, Tmem191c, Hic2, Rimbp3, Ube2l3, Ydjc, Sdf2l1, Ppil2, Mapk1,
Ppm1f, Top3b, Dnm1l, Yars2, Pkp2, Cebpd, Spidr, ENSRNOG00000001834, Mcm4, Prkdc, Ube2v2, Snai2, Brca2, N4bp2l1, N4bp2l2, Pds5b, Stard13, Rfc3, Insr, Pex11g, Zfp358, Mcoln1, Camsap3, Xab2, Pet100,
Stxbp2, Trappc5, Elavl1, Timm44, ENSRNOG00000001057, Snapc2, Map2k7, Evi5l, Cers4, Hsph1, Uspl1, Hmgb1, Ubl3, Slc7a1, Slc46a3, Pan3, ENSRNOG00000055687, Urad, Pdx1, ENSRNOG00000000954, Lnx2, ENSRNOG00000047329, Gtf3a, Rasl11a, ENSRNOG00000054511,
Cdk8, Rnf6, Cyp3a18, Zfp655, Zkscan5, Zfp394, Atp5mf, Cpsf4, Ptcd1, Bud31, Pdap1, Arpc1b, Arpc1a, Smurf1, Trrap, Cyp3a73, Nptx2, Baiap2l1, Bri3, Tecpr1, Bhlha15, Lmtk2, Ccz1, ENSRNOG00000061964, Pms2,
Aimp2, Eif2ak1, Fam220a, Rac1, Daglb, Kdelr2, ENSRNOG00000059466, Zdhhc4, ENSRNOG00000056197, Ints15, Rbak, Rnf216, Actb, ENSRNOG00000049638, Wipi2, Radil, ENSRNOG00000001107, Foxk1, Gna12, Brat1, Ttyh3, Lfng, Snx8, Mrm2, Mad1l1,
Psmg3, Tmem184a, Mafk, Micall2, Zfand2a, Chlsn, Gpr146, Cox19, Get4, Dnaaf5, Pdgfa, Fam20c, Znf846, Zfp68, Zfp157, Dhrsx, Asmtl, Il3ra, Cyp3a9, Azgp1, Zscan21, Cops6, ENSRNOG00000048077, Mcm7, Ap4m1,
Taf6, Cnpy4, ENSRNOG00000001357, Lamtor4, Trappc14, Stag3, Gpc2, Cldn3, Agfg2, Irs3, Lrch4, Mospd3, Tfr2, Actl6b, Gnb2, Pop7, Ephb4, Slc12a9, Trip6, Ufsp1, ENSRNOG00000057927, Ap1s1, Vgf, Plod3, Znhit1
